Organism: Homo sapiens
Source: ChEA3 tissue library, lymphatic
Content: genes co-expressed with the factor in samples of this tissue

Co-expressed genes (300):
RP11-365F18.3, RP11-51L5.2, RP11-460G11.2, SDHAF4, ZKSCAN3, RP11-109N23.1, RIPPLY3, RP11-20L24.1, AC094019.4, C2orf68, ARIH2OS, ZNF669, RP11-106E7.1, RP11-557J10.3, CIBAR1P2, GOLGA6L22, C9orf85, TYRO3P, HSPE1P27, POU5F1B, ANAPC10, CTD-2542C24.2, RP3-408N23.4, NPM1P49, CRIPTO3,
UQCRHL, RSPH9, RPL21P5, OR7E162P, SDHAF2, RP11-416L21.2, RP4-796I17.5, RP1-138B7.4, RP11-162A12.3, RPS3AP3, TVP23B, CNN2P9, RPS6P25, RP11-353H3.1, RP11-349G13.3, RAD51B, AC007906.1, RPLP1P6, DNAJB5P1, CRPPA, CDC42P3, PSG5, MOG, MRPS14, IZUMO1,
PTCD1, RP11-271C24.3, RPL21P12, TMEM242, GPR12, AC007899.3, GSDMA, RP11-214J9.1, CGRRF1, RP11-430C7.2, HMGB1P39, RPL21P39, RP11-2J18.1, CACNG2, TMED10P1, MRPL48, DRC12, CFL1P5, EAPP, TSPAN31, PRR13P4, RP11-1084J3.1, RP11-1042B17.1, RPL21P66, AMZ2P2,
OR4F13P, RP11-798G7.4, RP1-131F15.2, PCID2, RP11-809N15.3, UBBP2, RP13-93L13.2, RP11-216N21.2, RPL21P121, RNASEK-C17orf49, METTL23, SMIM12, KBTBD3, RP11-7F17.1, SEC14L5, ORC6, RPL30P13, ARL17B, RP11-12J10.3, FAM133DP, CTC-479C5.12, CRIPT, RPL21P110, CYP4F62P, RPL17P51,
ZMAT5, AC105399.2, CNTD1, RP11-383G6.4, RGPD5, TAS2R42, MRPL50, APOBEC4, MTND4P34, MGAT4C, RP11-995C19.2, MTND3P23, RP11-227H15.7, SPMIP8, RPL10P3, ZBTB3, NANOGP5, TSSC2, RP11-438P9.2, POM121L14P, HNRNPA1P50, RP11-147K6.2, HMGB1P31, PCDHA9, RP11-558O12.1,
SPACA9, HNRNPMP1, STAG3L2, RP11-332L8.1, NDUFAF5, ISCA2, RHBG, RP11-468H14.1, TIMM10B, EIF5A2, RP11-570G20.1, CH17-39B16.1, COA8, RPL21P17, RPL21P104, RP11-333E13.4, CTC-260F20.3, RP11-112N19.2, AC017079.4, RP4-814D15.2, RP11-190C22.1, ZNF830, C17orf75, HSD17B13, OST4,
IARS2P1, RP4-612B18.1, AC016712.1, MKRN9P, BSND, TRIM60, KCNV2, SPDYE8, HMGB3P4, TBPL1, RPL21P135, RP11-73B8.1, TEDDM1, CH17-125A10.1, RP1-22N22.1, AC008280.1, RP11-49K24.6, ZCCHC4, RP11-16F15.2, AC090804.1, MEIOC, BRD7P2, RBM22P2, RPS7P15, BEND2,
CABP1, TMEM80, RPSAP45, DDX50P1, PA2G4P2, MTND4LP24, HSPA8P15, ZNF396, ZNF619, SH3GL1P1, DHX35, DDTL, RP5-859M6.1, RPL34P18, ZNHIT3, SDR16C6P, SLC28A2, CFAP107, CDC42P6, RP1-308E4.1, DEGS2, SPATA31C1, HMGN1P15, DSTNP2, RPS14,
SLAMF6P1, ACTBP2, CTD-2036J7.1, RNF138P1, MTND2P12, TTC19, MAPDA, ARMC8, AC011933.2, HSFY3P, ORMDL2, VPS26BP1, DPH6, RP11-422P24.9, RP11-229P13.2, CH17-431G21.1, AC012454.4, RP11-615J4.4, SPDYE11, TAS2R19, PMCHL1, TMEM116, NOS1, RP11-179A10.2, OR6R2P,
RPL9P25, MTMR7, AC010886.2, PPP5D1P, SEPTIN7P1, KLHL31, FRG1BP, KCNA7, NPAP1P3, AP000568.2, PPIAL4G, RP11-28P17.3, LRAT, COQ10BP2, ZNF527, ANKRD7, MTCO2P11, RP11-496H15.2, AC016142.1, AC104981.1, AL133335.1, RPS2P45, AC007389.2, POTEJ, EIF4A1P11,
SPDYE19P, SPDYE9, RP11-267J23.1, RP11-689J19.1, UBIAD1, PABPC1P11, MS4A10, HMGB1P9, TMBIM4, RP11-51O6.1, RPSAP6, TINF2, RIOK3P1, FKBP6, TYR, RPL5P5, ETFRF1, VAX1, CARM1LP, CASKP1, TMSB4XP2, COMMD10, CTC-543D15.1, PINLYP, MTCO2P29,
RPSAP31, HOPX, CATSPERH, HLA-H, RPL10AP1, MTMR9, ENSAP1, GJD4, HMGB1P8, RP11-707G14.8, GPR82, RP11-126D17.1, CRACR2A, FTLP18, SPINK9, ALG12, POLR2K, TMED4, LMX1B, RP11-106M7.4, RP11-290L7.5, RP11-804H8.5, QRSL1P1, FCF1P5, UBBP3

Transcription factor: DUXA (double homeobox A)
